Organism: Candida albicans SC5314
Source: Gene Ontology annotations
Aspect: molecular function
Evidence codes: IBA biological aspect of ancestor

Genes annotated directly (1):
- MTO1 (tRNA modification protein): contributes to, IBA

GO term: tRNA 5-taurinomethyluridine synthase activity
Catalysis of the reaction: 5,10-methylenetetrahydrofolate + taurine + GTP + H2O + uridine34 in tRNA + A = 7,8-dihydrofolate + GDP + phosphate + 5-taurinomethyluridine34 in tRNA + H+ + AH2.
Identifier: GO:0160236
Parent terms: is a transferase activity; is a catalytic activity, acting on a tRNA
